Organism: Saccharomyces cerevisiae S288C
Source: Saccharomyces Genome Database phenotype annotations (part 4 of 11)

Genes whose perturbation gives this phenotype, continued:
- LSM1: null, systematic mutation set, nitrogen limitation, gene critical for growth in nitrogen-limited medium PMID:40205732; null, systematic mutation set, sulfur limitation, gene critical for growth in sulfur-limited medium PMID:40205732
- GGC1: overexpression, systematic mutation set PMID:16455487; null, systematic mutation set, nitrogen limitation, gene critical for growth in nitrogen-limited medium PMID:40205732
- TDA8: null, systematic mutation set, sulfur limitation, gene critical for growth in sulfur-limited medium PMID:40205732
- RPC19 (DNA-directed RNA polymerase core subunit RPC19): reduction of function, classical genetics, clear slow growth phenotype PMID:28973381
- IDP1 (isocitrate dehydrogenase (NADP(+)) IDP1): null, systematic mutation set, lignocellulosic wheat straw hydrolysate (WSH) PMID:25287021; overexpression, classical genetics, concomitant increase in 2-hydroxyglutarate levels PMID:27427385
- YML083C: null, systematic mutation set, nitrogen limitation, gene critical for growth in nitrogen-limited medium PMID:40205732; null, systematic mutation set, sulfur limitation, gene critical for growth in sulfur-limited medium PMID:40205732
- TYS1: reduction of function, classical genetics, severely reduced cellular growth PMID:30304524
- MCD4: reduction of function, classical genetics PMID:10514566
- HST3: null, systematic mutation set, nitrogen limitation, gene critical for growth in nitrogen-limited medium PMID:40205732
- CGI121: reduction of function, classical genetics, slow growth PMID:18951093; null, classical genetics, substantial growth defect at 23°C PMID:22377634
- ACA1: null, systematic mutation set, sulfur limitation, gene critical for growth in sulfur-limited medium PMID:40205732
- SNZ1 (pyridoxine biosynthesis protein SNZ1): null, systematic mutation set, nitrogen limitation, gene critical for growth in nitrogen-limited medium PMID:40205732; null, systematic mutation set, sulfur limitation, gene critical for growth in sulfur-limited medium PMID:40205732
- RPL9B: null, systematic mutation set, lignocellulosic wheat straw hydrolysate (WSH) PMID:25287021
- PKH2 (serine/threonine protein kinase PKH2): null, heterozygous diploid, grows significantly slower than wildtype (4-5 fold) in the CEN.PK2 background (compare to S288C) PMID:9639312
- DHR2: dominant negative, classical genetics PMID:16449634
- MDR1: overexpression, systematic mutation set PMID:16455487
- YER158C: null, systematic mutation set, sulfur limitation, gene critical for growth in sulfur-limited medium PMID:40205732
- STE12: null, classical genetics, galactose-containing media, growth defect in filamentous growth inducing conditions PMID:32079658
- HEM12: conditional, classical genetics, permissive temperature (28°C), viable but grew extremely slowly PMID:26317124
- PPH21: overexpression, systematic mutation set PMID:16455487
- GSR1: overexpression, systematic mutation set PMID:16455487; overexpression, classical genetics, elevated temperature (37°C), overexpression results in a growth defect, especially at elevated temperatures PMID:38452761
- TOR2: overexpression, systematic mutation set PMID:16455487
- YDL159W-A: null, systematic mutation set, sulfur limitation, gene critical for growth in sulfur-limited medium PMID:40205732
- BEM1: null, systematic mutation set, lignocellulosic wheat straw hydrolysate (WSH) PMID:25287021; null, systematic mutation set, nitrogen limitation, gene critical for growth in nitrogen-limited medium PMID:40205732
- RPL8A: null, classical genetics PMID:22893726
- COG8: null, classical genetics, elevated (37°C) PMID:31883188
- AIM34: null, systematic mutation set, nitrogen limitation, gene critical for growth in nitrogen-limited medium PMID:40205732; null, systematic mutation set, sulfur limitation, gene critical for growth in sulfur-limited medium PMID:40205732
- RPS6B: null, classical genetics, drastic reduction in free 40S subunits, and an increase in 60S subunits PMID:31062022; null, classical genetics, slow growth at 25 deg C PMID:31062022; null, systematic mutation set, nitrogen limitation, gene critical for growth in nitrogen-limited medium PMID:40205732
- PUP1: reduction of function, classical genetics, severe growth defect PMID:40140419; reduction of function, classical genetics, impaired growth, even in the absence of stress PMID:40140419
- MSY1: null, systematic mutation set, lignocellulosic wheat straw hydrolysate (WSH) PMID:25287021
- CDC5: repressible, classical genetics PMID:21190544
- RPA12: null, classical genetics, permissive temperature (30°C), growth defect at 25 deg C and severe growth defect at 30 deg C; an extragenic suppressor in W303 imp PMID:9121426
- SSH1: overexpression, systematic mutation set PMID:16455487; null, systematic mutation set, sulfur limitation, gene critical for growth in sulfur-limited medium PMID:40205732
- PTC5: overexpression, systematic mutation set PMID:16455487
- CMK2: null, systematic mutation set, sulfur limitation, gene critical for growth in sulfur-limited medium PMID:40205732
- SHS1: null, classical genetics, elevated temperature (33°C) PMID:9790978; overexpression, systematic mutation set PMID:16455487
- MCH5: overexpression, systematic mutation set PMID:16455487
- PPQ1: overexpression, systematic mutation set PMID:16455487; null, systematic mutation set, nitrogen limitation, gene critical for growth in nitrogen-limited medium PMID:40205732
- ERV15: null, systematic mutation set, nitrogen limitation, gene critical for growth in nitrogen-limited medium PMID:40205732
- YML082W: overexpression, systematic mutation set PMID:16455487; null, systematic mutation set, sulfur limitation, gene critical for growth in sulfur-limited medium PMID:40205732
- IRC3: null, classical genetics, permissive temperature (30°C) PMID:10077188; null, systematic mutation set, lignocellulosic wheat straw hydrolysate (WSH) PMID:25287021
- YML122C: overexpression, systematic mutation set PMID:16455487; null, systematic mutation set, nitrogen limitation, gene critical for growth in nitrogen-limited medium PMID:40205732
- YIL001W: null, systematic mutation set, nitrogen limitation, gene critical for growth in nitrogen-limited medium PMID:40205732
- SCS2: null, systematic mutation set, sulfur limitation, gene critical for growth in sulfur-limited medium PMID:40205732
- ECM16: dominant negative, classical genetics PMID:16449634; overexpression, systematic mutation set, class 3 gene, negatively impacts growth for strains with 16 chromosomes but not those containing two PMID:39043187
- OSH6: null, systematic mutation set, nitrogen limitation, gene critical for growth in nitrogen-limited medium PMID:40205732; null, systematic mutation set, sulfur limitation, gene critical for growth in sulfur-limited medium PMID:40205732
- CPR5: overexpression, systematic mutation set PMID:16455487
- FUN26: overexpression, systematic mutation set PMID:16455487
- YBP1: overexpression, systematic mutation set PMID:16455487
- CRG1: repressible, classical genetics PMID:26956608
- CRF1: null, systematic mutation set, nitrogen limitation, gene critical for growth in nitrogen-limited medium PMID:40205732
- PEX11: overexpression, systematic mutation set PMID:16455487
- TYC1: null, systematic mutation set, nitrogen limitation, gene critical for growth in nitrogen-limited medium PMID:40205732; null, systematic mutation set, sulfur limitation, gene critical for growth in sulfur-limited medium PMID:40205732
- CDC6: conditional, classical genetics, permissive temperature (30°C) PMID:9892652; overexpression, classical genetics, slow growth PMID:8930895; reduction of function, classical genetics PMID:29795547
- RNH202: null, systematic mutation set, sulfur limitation, gene critical for growth in sulfur-limited medium PMID:40205732
- KAP95: overexpression, systematic mutation set, class 1 gene, negatively impacts growth for strains containing two chromosomes, 2B (2-chromosome Boe PMID:39043187
- BGL2: overexpression, systematic mutation set PMID:16455487; null, systematic mutation set, lignocellulosic wheat straw hydrolysate (WSH) PMID:25287021
- MOH1: null, systematic mutation set, nitrogen limitation, gene critical for growth in nitrogen-limited medium PMID:40205732
- NTE1: null, systematic mutation set, nitrogen limitation, gene critical for growth in nitrogen-limited medium PMID:40205732; null, systematic mutation set, sulfur limitation, gene critical for growth in sulfur-limited medium PMID:40205732
- RAD53: overexpression, systematic mutation set PMID:16455487
- UTP21: reduction of function, classical genetics PMID:19150991
- SKP2: overexpression, systematic mutation set PMID:16455487
- GEF1: null, homozygous diploid, systematic mutation set, low iron level in media PMID:14594803; null, classical genetics PMID:17662057; null, systematic mutation set, lignocellulosic wheat straw hydrolysate (WSH) PMID:25287021
- YEF3: overexpression, classical genetics PMID:19666721
- SQS1 (Sqs1p): overexpression, systematic mutation set, class 1 gene, negatively impacts growth for strains containing two chromosomes, 2B (2-chromosome Boe PMID:39043187; null, systematic mutation set, sulfur limitation, gene critical for growth in sulfur-limited medium PMID:40205732
- ICS3: null, classical genetics PMID:37164009; null, systematic mutation set, sulfur limitation, gene critical for growth in sulfur-limited medium PMID:40205732
- MSF1: null, systematic mutation set, lignocellulosic wheat straw hydrolysate (WSH) PMID:25287021
- POC4: null, classical genetics, permissive temperature (25°C) PMID:17707236
- NNR2: null, systematic mutation set, nitrogen limitation, gene critical for growth in nitrogen-limited medium PMID:40205732
- GYP8: overexpression, systematic mutation set PMID:16455487; null, systematic mutation set, sulfur limitation, gene critical for growth in sulfur-limited medium PMID:40205732
- PEX15: null, systematic mutation set, sulfur limitation, gene critical for growth in sulfur-limited medium PMID:40205732
- ELP2: null, classical genetics PMID:11296232
- RPS1B: null, systematic mutation set, nitrogen limitation, gene critical for growth in nitrogen-limited medium PMID:40205732
- ERV29: overexpression, systematic mutation set PMID:16455487
- RPA14: null, classical genetics, elevated temperature (37°C) PMID:9121426; overexpression, systematic mutation set PMID:16455487; null, systematic mutation set, nitrogen limitation, gene critical for growth in nitrogen-limited medium PMID:40205732
- ACL4: null, classical genetics, severe slow growth PMID:26447800; null, classical genetics, elevated temperature (37°C), severe slow growth defect PMID:26447800; null, systematic mutation set, sulfur limitation, gene critical for growth in sulfur-limited medium PMID:40205732
- YPT6: null, systematic mutation set, lignocellulosic wheat straw hydrolysate (WSH) PMID:25287021; null, classical genetics, elevated (37°C) PMID:31883188
- ALO1: overexpression, systematic mutation set PMID:16455487; null, systematic mutation set, nitrogen limitation, gene critical for growth in nitrogen-limited medium PMID:40205732
- SBE2: overexpression, systematic mutation set PMID:16455487
- SVL3: null, systematic mutation set, nitrogen limitation, gene critical for growth in nitrogen-limited medium PMID:40205732
- GRX7: overexpression, systematic mutation set PMID:16455487
- MTC4: null, systematic mutation set, sulfur limitation, gene critical for growth in sulfur-limited medium PMID:40205732
- SRY1: null, systematic mutation set, sulfur limitation, gene critical for growth in sulfur-limited medium PMID:40205732
- UPF3: null, systematic mutation set, sulfur limitation, gene critical for growth in sulfur-limited medium PMID:40205732
- TUB2: unspecified, classical genetics, increased generation time (280 min. vs 90 min. in wt) and proportion of large-budded cells containin PMID:17030980; conditional, classical genetics, permissive temperature (25°C), growth impaired at 25 and 30 °C; a tub2-150 mad2-Δ double mutant is dead PMID:39955777
- DLT1: null, systematic mutation set, nitrogen limitation, gene critical for growth in nitrogen-limited medium PMID:40205732; null, systematic mutation set, sulfur limitation, gene critical for growth in sulfur-limited medium PMID:40205732
- KRE2: null, systematic mutation set, nitrogen limitation, gene critical for growth in nitrogen-limited medium PMID:40205732; null, systematic mutation set, sulfur limitation, gene critical for growth in sulfur-limited medium PMID:40205732
- SLN1: overexpression, systematic mutation set PMID:16455487; overexpression, classical genetics PMID:25888817
- FAR10: null, systematic mutation set, nitrogen limitation, gene critical for growth in nitrogen-limited medium PMID:40205732
- NMA111 (Nma111p): overexpression, classical genetics PMID:18946088
- YMR086C-A: null, systematic mutation set, nitrogen limitation, gene critical for growth in nitrogen-limited medium PMID:40205732
- BOI1: overexpression, systematic mutation set PMID:16455487; null, classical genetics, negatively impacts growth in strains containing two chromosomes, 2B (2-chromosome Boeke lab strain)  PMID:39043187; null, systematic mutation set, sulfur limitation, gene critical for growth in sulfur-limited medium PMID:40205732
- RET1: overexpression, systematic mutation set PMID:16455487; reduction of function, classical genetics, mutant Ret1p is mislocalized to the cytoplasm PMID:16536744; reduction of function, classical genetics PMID:30760101
- DCW1: overexpression, systematic mutation set PMID:16455487
- ADY4: overexpression, systematic mutation set PMID:16455487
- MEK1: null, systematic mutation set, nitrogen limitation, gene critical for growth in nitrogen-limited medium PMID:40205732; null, systematic mutation set, sulfur limitation, gene critical for growth in sulfur-limited medium PMID:40205732
- YML047W-A: null, systematic mutation set, nitrogen limitation, gene critical for growth in nitrogen-limited medium PMID:40205732; null, systematic mutation set, sulfur limitation, gene critical for growth in sulfur-limited medium PMID:40205732
- GET1: null, systematic mutation set, sulfur limitation, gene critical for growth in sulfur-limited medium PMID:40205732
- THI3: null, systematic mutation set, lignocellulosic wheat straw hydrolysate (WSH) PMID:25287021; null, systematic mutation set, nitrogen limitation, gene critical for growth in nitrogen-limited medium PMID:40205732
- DSS4: null, systematic mutation set, sulfur limitation, gene critical for growth in sulfur-limited medium PMID:40205732
- PAF1: null, classical genetics, permissive temperature (30°C) PMID:12395202
- TVP23: overexpression, systematic mutation set PMID:16455487
- YCK1: overexpression, systematic mutation set PMID:16455487
- SCM3: overexpression, systematic mutation set PMID:16455487
- LCB4: null, systematic mutation set, nitrogen limitation, gene critical for growth in nitrogen-limited medium PMID:40205732
- YMR153C-A: null, systematic mutation set, nitrogen limitation, gene critical for growth in nitrogen-limited medium PMID:40205732; null, systematic mutation set, sulfur limitation, gene critical for growth in sulfur-limited medium PMID:40205732
- YGL214W: null, systematic mutation set, sulfur limitation, gene critical for growth in sulfur-limited medium PMID:40205732
- GIP2: overexpression, systematic mutation set PMID:16455487
- YER091C-A: null, systematic mutation set, sulfur limitation, gene critical for growth in sulfur-limited medium PMID:40205732
- PSD2: null, systematic mutation set, lignocellulosic wheat straw hydrolysate (WSH) PMID:25287021
- NFI1: overexpression, systematic mutation set, class 1 gene, negatively impacts growth for strains containing two chromosomes, 2B (2-chromosome Boe PMID:39043187
- DOG1: null, systematic mutation set, nitrogen limitation, gene critical for growth in nitrogen-limited medium PMID:40205732
- MIA40 (Mia40p): overexpression, systematic mutation set PMID:16455487; null, systematic mutation set, anaerobic conditions (YPD plus ergosterol and Tween-80 in th, heterozygous null mutants were sporulated, dissected, and incubated anaerobically to test growth of  PMID:16630279
- YLR342W-A (uncharacterized protein): null, systematic mutation set, sulfur limitation, gene critical for growth in sulfur-limited medium PMID:40205732
- SIT4: overexpression, systematic mutation set PMID:16455487; null, classical genetics PMID:21360731; null, systematic mutation set, nitrogen limitation, gene critical for growth in nitrogen-limited medium PMID:40205732
- SIW14: overexpression, systematic mutation set PMID:16455487; null, systematic mutation set, nitrogen limitation, gene critical for growth in nitrogen-limited medium PMID:40205732; null, systematic mutation set, sulfur limitation, gene critical for growth in sulfur-limited medium PMID:40205732
- TCO89: null, classical genetics PMID:16923813; null, classical genetics PMID:22553361; null, systematic mutation set, lignocellulosic wheat straw hydrolysate (WSH) PMID:25287021; 1 more
- YNL205C: null, systematic mutation set, nitrogen limitation, gene critical for growth in nitrogen-limited medium PMID:40205732
- MRX9: overexpression, classical genetics, YPGal, slow growth relative to controls when overexpressed PMID:35779633
- SGN1: overexpression, systematic mutation set PMID:16455487
- ASK10: null, systematic mutation set, nitrogen limitation, gene critical for growth in nitrogen-limited medium PMID:40205732
- GCS1: overexpression, systematic mutation set PMID:16455487
- GSC2: overexpression, systematic mutation set PMID:16455487
- NNK1: overexpression, systematic mutation set PMID:16455487
- YNL162W-A: null, systematic mutation set, sulfur limitation, gene critical for growth in sulfur-limited medium PMID:40205732
- RRP6: null, systematic mutation set, nitrogen limitation, gene critical for growth in nitrogen-limited medium PMID:40205732; null, systematic mutation set, sulfur limitation, gene critical for growth in sulfur-limited medium PMID:40205732
- UBA3: overexpression, systematic mutation set PMID:16455487; null, systematic mutation set, sulfur limitation, gene critical for growth in sulfur-limited medium PMID:40205732
- CHS2: reduction of function, classical genetics, YPD PMID:22573892
- SEI1: null, systematic mutation set, nitrogen limitation, gene critical for growth in nitrogen-limited medium PMID:40205732
- MSB1: overexpression, systematic mutation set PMID:16455487
- HXT17: overexpression, systematic mutation set PMID:16455487
- CMS1: null, systematic mutation set, nitrogen limitation, gene critical for growth in nitrogen-limited medium PMID:40205732; null, systematic mutation set, sulfur limitation, gene critical for growth in sulfur-limited medium PMID:40205732
- SEC15: overexpression, systematic mutation set PMID:16455487
- NUP157: overexpression, systematic mutation set PMID:16455487
- FMC1: null, systematic mutation set, nitrogen limitation, gene critical for growth in nitrogen-limited medium PMID:40205732; null, systematic mutation set, sulfur limitation, gene critical for growth in sulfur-limited medium PMID:40205732
- YOR139C: null, systematic mutation set, nitrogen limitation, gene critical for growth in nitrogen-limited medium PMID:40205732
- SOH1 (mediator complex subunit SOH1): null, systematic mutation set, lignocellulosic wheat straw hydrolysate (WSH) PMID:25287021
- UBP3: overexpression, systematic mutation set PMID:16455487; null, systematic mutation set, lignocellulosic wheat straw hydrolysate (WSH) PMID:25287021; overexpression, classical genetics PMID:30207830
- KAE1: null, classical genetics, slow growing and sick PMID:19172740; reduction of function, classical genetics, slow growth but less severe than kae1-E292R and kae1-E295K; deleterious for growth at all temperatur PMID:19172740; reduction of function, classical genetics, slow growth; deleterious for growth at all temperatures tested PMID:19172740; 2 more
- YME1: overexpression, systematic mutation set PMID:16455487
- VPH1 (H(+)-transporting V0 sector ATPase subunit a): null, systematic mutation set, lignocellulosic wheat straw hydrolysate (WSH) PMID:25287021
- SOR1: overexpression, systematic mutation set PMID:16455487
- MRK1: null, systematic mutation set, nitrogen limitation, gene critical for growth in nitrogen-limited medium PMID:40205732
- GID8: null, systematic mutation set, sulfur limitation, gene critical for growth in sulfur-limited medium PMID:40205732
- SAS4: null, systematic mutation set, nitrogen limitation, gene critical for growth in nitrogen-limited medium PMID:40205732
- AVT4: overexpression, systematic mutation set PMID:16455487
- IWR1: null, systematic mutation set, lignocellulosic wheat straw hydrolysate (WSH) PMID:25287021; null, systematic mutation set, sulfur limitation, gene critical for growth in sulfur-limited medium PMID:40205732
- KAR3: null, systematic mutation set, lignocellulosic wheat straw hydrolysate (WSH) PMID:25287021
- PRD1: null, systematic mutation set, nitrogen limitation, gene critical for growth in nitrogen-limited medium PMID:40205732
- BIL1: null, systematic mutation set, lignocellulosic wheat straw hydrolysate (WSH) PMID:25287021
- SKS1: overexpression, systematic mutation set PMID:16455487
- YOR268C: null, systematic mutation set, nitrogen limitation, gene critical for growth in nitrogen-limited medium PMID:40205732; null, systematic mutation set, sulfur limitation, gene critical for growth in sulfur-limited medium PMID:40205732
- YML101C-A: null, systematic mutation set, nitrogen limitation, gene critical for growth in nitrogen-limited medium PMID:40205732; null, systematic mutation set, sulfur limitation, gene critical for growth in sulfur-limited medium PMID:40205732
- RSC3: overexpression, systematic mutation set PMID:16455487
- SGF73: null, classical genetics, media containing acetate or glycerol and ethanol as the carb PMID:15932941; overexpression, systematic mutation set PMID:16455487; null, systematic mutation set, sulfur limitation, gene critical for growth in sulfur-limited medium PMID:40205732
- NRM1: null, systematic mutation set, sulfur limitation, gene critical for growth in sulfur-limited medium PMID:40205732
- TPO3: null, systematic mutation set, sulfur limitation, gene critical for growth in sulfur-limited medium PMID:40205732
- REG1: overexpression, systematic mutation set PMID:16455487; null, systematic mutation set, nitrogen limitation, gene critical for growth in nitrogen-limited medium PMID:40205732
- SPS22: overexpression, systematic mutation set PMID:16455487
- SPT6: overexpression, systematic mutation set PMID:16455487
- TOS1: null, systematic mutation set, nitrogen limitation, gene critical for growth in nitrogen-limited medium PMID:40205732; null, systematic mutation set, sulfur limitation, gene critical for growth in sulfur-limited medium PMID:40205732
- CTO1: null, systematic mutation set, nitrogen limitation, gene critical for growth in nitrogen-limited medium PMID:40205732
- MRX8: null, systematic mutation set, nitrogen limitation, gene critical for growth in nitrogen-limited medium PMID:40205732
- MAM3: null, systematic mutation set, sulfur limitation, gene critical for growth in sulfur-limited medium PMID:40205732
- ERG5: overexpression, systematic mutation set PMID:16455487
- YLR400W: null, systematic mutation set, sulfur limitation, gene critical for growth in sulfur-limited medium PMID:40205732
- SLG1: overexpression, systematic mutation set PMID:16455487
- BUD14: overexpression, systematic mutation set PMID:16455487
- YBR174C: null, systematic mutation set, nitrogen limitation, gene critical for growth in nitrogen-limited medium PMID:40205732
- RDN18-1: reduction of function, classical genetics PMID:18708582
- MSB2: overexpression, systematic mutation set PMID:16455487
- MRP2: null, systematic mutation set, sulfur limitation, gene critical for growth in sulfur-limited medium PMID:40205732
- VAC17: null, systematic mutation set, nitrogen limitation, gene critical for growth in nitrogen-limited medium PMID:40205732
- GRE3: null, systematic mutation set, lignocellulosic wheat straw hydrolysate (WSH) PMID:25287021; null, systematic mutation set, sulfur limitation, gene critical for growth in sulfur-limited medium PMID:40205732
- YGR259C: null, systematic mutation set, nitrogen limitation, gene critical for growth in nitrogen-limited medium PMID:40205732
- ENA5 (putative Na(+)-exporting P-type ATPase ENA5): overexpression, systematic mutation set PMID:16455487
- PSR2: null, systematic mutation set, nitrogen limitation, gene critical for growth in nitrogen-limited medium PMID:40205732
- WHI4: overexpression, systematic mutation set PMID:16455487
- PRS3: null, systematic mutation set, lignocellulosic wheat straw hydrolysate (WSH) PMID:25287021
- YDR199W: null, systematic mutation set, nitrogen limitation, gene critical for growth in nitrogen-limited medium PMID:40205732
- YOL036W: overexpression, systematic mutation set, class 3 gene, negatively impacts growth for strains with 16 chromosomes but not those containing two PMID:39043187; null, systematic mutation set, sulfur limitation, gene critical for growth in sulfur-limited medium PMID:40205732
- SSO2: null, systematic mutation set, lignocellulosic wheat straw hydrolysate (WSH) PMID:25287021; null, systematic mutation set, nitrogen limitation, gene critical for growth in nitrogen-limited medium PMID:40205732; null, systematic mutation set, sulfur limitation, gene critical for growth in sulfur-limited medium PMID:40205732
- CIR2: null, systematic mutation set, nitrogen limitation, gene critical for growth in nitrogen-limited medium PMID:40205732; null, systematic mutation set, sulfur limitation, gene critical for growth in sulfur-limited medium PMID:40205732
- ATG8: null, classical genetics, nitrogen starvation PMID:22569921
- GID10: overexpression, systematic mutation set PMID:16455487; null, systematic mutation set, nitrogen limitation, gene critical for growth in nitrogen-limited medium PMID:40205732
- SPT23: overexpression, systematic mutation set PMID:16455487
- RVB2: overexpression, classical genetics, galactose PMID:10787406; overexpression, systematic mutation set PMID:16455487
- RPL31B: null, systematic mutation set, nitrogen limitation, gene critical for growth in nitrogen-limited medium PMID:40205732
- RPT4: conditional, classical genetics, L231R substitution encoded in rpt4-(sug2-13) is within the Walker A nucleotide-binding motif PMID:11152478
- FIN1: overexpression, classical genetics, overexpression results in poor growth of diploid cells PMID:11929974
- THI73: null, systematic mutation set, sulfur limitation, gene critical for growth in sulfur-limited medium PMID:40205732
- PSH1: overexpression, systematic mutation set PMID:16455487
- MFA2: null, systematic mutation set, lignocellulosic wheat straw hydrolysate (WSH) PMID:25287021
- VAM7: null, systematic mutation set, sulfur limitation, gene critical for growth in sulfur-limited medium PMID:40205732
- SNF7: overexpression, systematic mutation set PMID:16455487
- SNX41: overexpression, systematic mutation set PMID:16455487
- SNQ2: overexpression, systematic mutation set PMID:16455487
- SPO14 (phospholipase D): null, systematic mutation set, nitrogen limitation, gene critical for growth in nitrogen-limited medium PMID:40205732; null, systematic mutation set, sulfur limitation, gene critical for growth in sulfur-limited medium PMID:40205732
- PMC1: null, systematic mutation set, nitrogen limitation, gene critical for growth in nitrogen-limited medium PMID:40205732; null, systematic mutation set, sulfur limitation, gene critical for growth in sulfur-limited medium PMID:40205732
- PFY1: null, classical genetics, cells grow slowly PMID:2404021
- MRX21: overexpression, systematic mutation set PMID:16455487
- ECM30: overexpression, systematic mutation set PMID:16455487; null, systematic mutation set, sulfur limitation, gene critical for growth in sulfur-limited medium PMID:40205732
- SEC5: null, systematic mutation set, anaerobic conditions (YPD plus ergosterol and Tween-80 in th, heterozygous null mutants were sporulated, dissected, and incubated anaerobically to test growth of  PMID:16630279; reduction of function, classical genetics, very poor growth when 615 aa are deleted PMID:29632376
- CAR2: overexpression, systematic mutation set, class 3 gene, negatively impacts growth for strains with 16 chromosomes but not those containing two PMID:39043187
- YCK2: null, systematic mutation set, nitrogen limitation, gene critical for growth in nitrogen-limited medium PMID:40205732; null, systematic mutation set, sulfur limitation, gene critical for growth in sulfur-limited medium PMID:40205732
- HIP1 (histidine permease): null, classical genetics, synthetic complete medium (SC), histidine (30 mM) required to achieve wild-type growth rate at 30 deg C on SC medium PMID:3905514; overexpression, systematic mutation set PMID:16455487
- SSA1: reduction of function, classical genetics, permissive temperature (30°C), mutation in substrate-binding domain PMID:21625512; null, classical genetics, Growth decreased at elevated temperature of 39°C PMID:23217712; null, classical genetics, Growth decreased at elevated temperature of 37°C after 48 hours PMID:23217712
- OSW2: overexpression, systematic mutation set PMID:16455487
- CAF40: null, systematic mutation set, nitrogen limitation, gene critical for growth in nitrogen-limited medium PMID:40205732
- RPP2A (ribosomal protein P2 RPP2A): null, systematic mutation set, sulfur limitation, gene critical for growth in sulfur-limited medium PMID:40205732
- LOG1: null, classical genetics PMID:18186026
- ALG9: null, systematic mutation set, sulfur limitation, gene critical for growth in sulfur-limited medium PMID:40205732
- HBS1: null, systematic mutation set, nitrogen limitation, gene critical for growth in nitrogen-limited medium PMID:40205732
- ZRT1: null, classical genetics, low-pH, low-phosphate (LPP) medium PMID:18463798
- RPE1: null, systematic mutation set, lignocellulosic wheat straw hydrolysate (WSH) PMID:25287021

Phenotype: vegetative growth: decreased
Growth under standard culture conditions (liquid or solid media).
Child terms with annotated genes: vegetative growth: decreased (glucose) (1); vegetative growth: decreased (5-hydroxymethylfurfural | acetic acid | furfural) (214); vegetative growth: decreased (phenylalanine) (1); vegetative growth: decreased (D-glucose) (1); vegetative growth: decreased (paraquat) (1); vegetative growth: decreased (iron(2+) sulfate) (1); vegetative growth: decreased (tyrosine) (1); vegetative growth: decreased (sirolimus) (2); vegetative growth: decreased (sodium chloride) (2); vegetative growth: decreased (D-serine) (1); vegetative growth: decreased (lithium chloride) (1); vegetative growth: decreased (6-azauracil) (1); vegetative growth: decreased (cadmium(2+)) (1); vegetative growth: decreased (thiamine(1+)) (1); vegetative growth: decreased (zinc dichloride) (2); vegetative growth: decreased (oleate) (1)
